Organism: Homo sapiens
Source: ChEA3, GTEx co-expression library
Content: the 300 genes whose expression follows the factor's most closely across GTEx samples

Co-expressed genes (300):
ACBD3, STAG1, AP4E1, NCK1, CHD9, KRR1, PROKR1, HYCC1, TBC1D23, SMAD5, MYOF, SEC24B, LAMC1-AS1, UEVLD, SRFBP1, PBRM1, KCTD9, HOXC4, CSNK1A1, KLHL20, ALKBH8, PPP2R5E, HMGXB4, MID2, ZNF770,
GNG12, HOXC6, CD109, TAF2, RBM27, TMTC3, PUS7, APOOL, HOXC-AS2, GNB4, CTTNBP2NL, MTX3, ZNF654, TTC27, LNPK, MBTPS2, ASCC3, SERBP1, PTPN14, COPS2, ZZZ3, DHX29, HOXC8, MTAP, PRRX1,
SLC25A43, SETD7, CDC73, MTREX, ZCCHC4, AEBP2, YME1L1, TAF1B, YAP1, ALG11, UBXN2A, RECQL, ITPRIPL2, LAMC1, MMP14, FZD6, DNAJC13, NAA15, ABRAXAS1, RAD23B, ZNF322, FCF1, G3BP1, ZNHIT6, QSER1,
LINC00630, IARS2, ZNF383, HOXC10, MED13, ZNF805, CDYL, POLR1F, SCAF11, SYNCRIP, HOXC9, TMEM43, AIMP1, SEPTIN10, UTP15, NAA50, HOXC-AS3, CWC22, FBXO28, VGLL3, ATF1, WDR36, WDR43, ZFYVE27, FRMD6,
NUP54, MED1, METTL15, WDR70, KTN1-AS1, UBE3C, CAPN10, MYO1E, PDS5A, WARS2, VPS26A, OXSR1, DPH6, WRN, USP14, RAB3GAP2, ABRAXAS2, CRIM1, RRP15, TMEM117, PCDHGB4, DSE, SHPRH, SLC38A2, PIK3CA,
NBEAL1, UTP23, ALG10B, XG, MTDH, SPTLC1, C9orf85, UTP20, NOM1, RIC1, PCDH18, RASAL2, MBNL1, DENR, WASHC5, CPNE3, ZNF699, GEMIN5, PRR16, CAST, GTF2H3, HOXC5, TMEM175, ZNF84, SP3,
DDX6, RC3H2, TPM4, CASP8AP2, KLHL28, EIF3A, SHOX2, PIGQ, ZXDA, PCDHGA10, CFAP410, RAB3GAP1, EIF2S1, PUM1, CCDC159, SLC30A6, LNPEP, CTHRC1, STX17, CHML, TNPO1, CSNK1G3, ZNF444, ESF1, AIRIM,
PRPF40A, GBE1, DPP7, TSR1, CDKAL1, PRIMPOL, FAP, RFX7, NR3C1, SMARCE1, YY2, CDC27, LINC01117, HOXC11, ANXA2, ANAPC1, CFAP97, HOXC-AS1, EPS8, ANAPC10, SLK, RPS6KB1, CHKA, UFL1, RRAS2,
BLZF1, RRAGC, GOPC, NUFIP1, TWIST1, LINC01376, ZW10, TMA16, ERCC6, HOXA10-AS, SERTAD2, EXOC4, ACVR1, PKN2, SMAD1, TWIST2, PALB2, RECK, TNKS2, SPTY2D1, PWP1, FBN1, LATS1, WASHC4, BRIX1,
GPX8, TEAD1, ZNF343, PCDHGB3, AMOTL2, PRPF18, ABCE1, ATXN3, RNASEH1, LOX, MSH3, BTBD7, MCPH1, SMNDC1, ZNF573, UBXN11, NUP37, AFF4, FOXN3, TGS1, ROR1, NUP153, PNKD, IQCE, WDFY1,
ATG4B, FYTTD1, PCDHGA11, FKBP9, AQR, BICC1, DUSP11, YTHDF3, PTCD2, ZFTRAF1, TRIM32, AMMECR1, FBXL15, MPHOSPH10, PITPNB, IPO7, RALGAPA1P1, BLOC1S5, ARID5B, CYP7B1, OTUD6B, PRRC1, HOXA1, DEK, NOC3L,
ZNF644, MED13L, UTP25, PSME3IP1, SLAIN2, UBQLN1, ZNF623, HEATR1, PCGF6, MAML2, LTN1, ZC3HAV1L, SOCS6, FSTL1, RASSF9, RNF169, AFG2A, FASTKD2, SEC23A, RAET1E-AS1, POLA1, MCMBP, LRRN2, TBX18, NAF1

Transcription factor: EEA1 (early endosome antigen 1)
